Hematopoietic cell, Bone marrow, Non-small Cell Lung Cancer
Homo sapiens, CellMarker 2.0

Cell Ontology: CL:0000988
Papers: Cancer-educated mesenchymal stem cells promote the survival of cancer cells at primary and distant metastatic sites via the expansion of bone marrow-derived-PMN-MDSCs. Cell death & disease 2019 (PMID 31819035)
Tissue: Bone marrow
Condition: Non-small Cell Lung Cancer

Marker genes (2):
- CD34 (CD34 molecule): experiment (PMID 31819035)
- PTPRC (protein tyrosine phosphatase receptor type C): reported as CD45; experiment (PMID 31819035)
